Organism: Rattus norvegicus
Source: Gene Ontology annotations
Aspect: biological process
Evidence codes: IEA electronic annotation; ISO sequence orthology

Genes annotated directly (2):
- Lyn (LYN proto-oncogene, Src family tyrosine kinase): involved in, IEA; ISO
- Ninj1 (ninjurin 1): involved in, ISO

Further genes annotated to more specific terms (30):
Aif1, Ano6, App, Ccl1, Ccl2, Ccl5, Ccn3, Ccr1, Ccr1l1, Ccr2, Creb3, Cx3cr1, Cxcl10, Cxcl12, Cxcl17, Defb25, Defb43, Dusp1, Fpr2, Grem1, Hmgb1, Lgmn, Mospd2, Nbl1, Pla2g7,
S100a14, Serpine1, Slamf8, Slit2, Tnfsf18

GO term: regulation of monocyte chemotaxis
Any process that modulates the frequency, rate, or extent of monocyte chemotaxis.
Identifier: GO:0090025
Parent terms: is a regulation of leukocyte chemotaxis; is a regulation of mononuclear cell migration
Regulates: regulates monocyte chemotaxis
Child terms with annotated genes: positive regulation of monocyte chemotaxis (24); negative regulation of monocyte chemotaxis (6)
